# pyrimidine nucleotide import into mitochondrion

Organism: Rattus norvegicus
Source: Gene Ontology annotations
Aspect: biological process
Evidence codes: IBA biological aspect of ancestor; ISO sequence orthology

The process in which a pyrimidine nucleotide is transported across the mitochondrial inner membrane, into the mitochondrial matrix.

Genes annotated directly (3):
- Slc25a33 (solute carrier family 25 member 33): involved in, ISO
- Slc25a36 (solute carrier family 25 member 36): involved in, IBA; ISO
- Slc25a36l1 (solute carrier family 25 (pyrimidine nucleotide carrier ), member 36-like 1): involved in, IBA

Identifier: GO:1990519
Synonyms: mitochondrial pyrimidine nucleotide import
Parent terms: is a pyrimidine nucleotide transport; is a pyrimidine-containing compound transmembrane transport; is a nucleotide transmembrane transport
